Organism: Homo sapiens
Source: Enrichr library Rare Diseases AutoRIF ARCHS4 Predictions
Set type: genes associated with a disease
Resource: https://amp.pharm.mssm.edu/geneshot/

Genes (200):
LGALS1, NINJ1, C1S, SZRD1, VIM, CD81, NOTCH2, TNS2, SRC, PPARD, MMP14, ZCCHC24, C1QC, GAA, LAMB2, MYO9B, PLTP, DAB2, ADAMTS12, COL18A1, PLAC9, TAGLN, SH3PXD2B, DDR2, LZTS2,
ISLR, PLEKHO2, CALU, NFATC4, SYDE1, PRELP, MGAT1, PDCD1LG2, PMP22, PDLIM7, LTBP1, CRTAP, EHD1, ARHGEF17, CKAP4, TFE3, MXRA8, COL1A2, SERPINH1, CHMP4B, SKI, TPP1, TSPAN33, RBMS1, NAGLU,
TOM1, TPM4, CLCN7, C1R, NFKB2, JCAD, RRAS, PCOLCE, GNAT1, SELENON, INF2, TBC1D2B, PLEKHO1, GNAI2, SPSB1, BGN, CLIC4, PRRX1, COL16A1, C1QTNF5, CTDSP1, RRBP1, CALD1, GRINA, SIRPA,
RAB3IL1, FMNL3, IGFBP7, FSTL1, ARHGEF40, CSPG4, SERPINF1, CDH11, FKBP10, LRP1, PLOD1, ANGPTL2, LIMS2, SDF4, MAPKAPK2, PXDN, PBX2, NDST1, ENG, MFGE8, BMP1, TLN1, ANXA6, EVC, TNFRSF14,
ACTN1, COL6A2, CYB5R3, ARHGAP31, MOB3C, ZNF469, MYH9, PPP1R12C, NEK6, GRN, BCL3, PLEKHA4, EFEMP2, FCGRT, SORBS3, ZYX, COL5A1, COL6A1, CCDC3, ANTXR1, ADAMTS2, CIC, CTDSP2, H6PD, TNIP1,
EHD2, TNS3, SPARC, PARVA, COL5A2, GAS2L1, TMEM127, OLFML2B, OGFR, CTSZ, NOTCH3, VCL, LTBP2, TTYH3, AEBP1, DENND2B, HEG1, MYLK, LAMP1, TSPAN4, ANO6, CTSA, ADGRA2, SLC12A4, CHPF2,
MMP2, NUCB1, COL1A1, PLEKHM2, EMILIN1, FURIN, MRC2, ARHGEF2, FN1, MYL9, EPB41L2, CTHRC1, COL4A2, FBN1, HTRA3, CD248, KIRREL1, ITGB5, TGFB1I1, SLC39A13, SERPING1, ANXA5, HTRA1, GSN, NCOR2,
CAPZB, PPP1R18, COL3A1, LATS2, SNX9, SEPTIN9, PDGFRB, C1orf198, NID1, MAN2B1, SNAI2, SCARF2, WDR1, LAMC1, PXDC1, ARHGEF11, STOM, EDNRA, ERF, SDC2, FAM20C, RCN3, SPHK1, LRRC32, TIMP2

Gene list: Fibrochondrogenesis
